Organism: Homo sapiens
Source: miEAA, NPInter mature

microRNAs (8):
hsa-miR-125a-3p hsa-miR-125b-5p hsa-miR-129-2-3p hsa-miR-129-5p hsa-miR-296-3p hsa-miR-4319 hsa-miR-455-3p hsa-miR-532-3p

microRNA set: LINC00311
